Phenotype: spicule morphology variant
Species: Caenorhabditis elegans
Database: WormBase phenotype annotations
Description: Any variation in the appearance of the elongated sclerotized structures covered by a hardened layer of cuticle in the male tail (which are actively everted during copulation to fasten the male copulatory fan to the vulva) compared to control.
Identifier: WBPhenotype:0000443
Parent terms: is a male morphology variant
Child terms with annotated genes: spicules crumpled (20)

Genes whose perturbation gives this phenotype (15):
- dbl-1 (Protein dbl-1): (allele) WBPaper00003401
- egl-27 (Egg-laying defective protein 27;GATA-type domain-containing protein): (allele) WB:WBVar00089296
- egl-38 (Paired box protein 5 homolog): (allele) WBPaper00003719
- let-23 (Receptor tyrosine-protein kinase let-23;receptor protein-tyrosine kinase): (allele) WBPaper00001404; (allele) WBPaper00002043
- lin-29 (C2H2-type domain-containing protein;Zinc finger transcription factor lin-29): (allele) WB:WBVar00089429
- lin-47: (allele) WB:WBVar00248894
- lin-48 (Transcription factor ovo-like homolog lin-48): (allele) WB:WBVar00248945
- lin-9 (Protein lin-9): (allele) WBPaper00004314
- mab-27: (allele) WB:WBVar00248939
- srf-4: (allele) WBPaper00001576
- srf-8: (allele) WBPaper00001576
- srf-9: (allele) WBPaper00001576
- unc-101 (AP-1 complex subunit mu-1-I;MHD domain-containing protein): (allele) WB:WBVar00088529
- unc-73 (CRAL-TRIO domain-containing protein;DH domain-containing protein;Rho guanine nucleotide exchange factor 26;Triple functional domain protein): (allele) WB:WBVar00143616
- vab-3 (Paired box protein 6 homolog): (allele) WBPaper00002228

Further genes annotated to more specific terms (19):
- sma-2 (Dwarfin sma-2;MH2 domain-containing protein)
- mig-1 (Frizzled-4)
- sma-3 (Dwarfin sma-3)
- unc-34 (VASP tetramerization domain-containing protein;VASP_tetra domain-containing protein;WH1 domain-containing protein)
- sma-4 (Dwarfin sma-4;MH2 domain-containing protein)
- sos-1 (Son of sevenless homolog)
- ptp-3 (Tyrosine-protein phosphatase Lar-like;protein-tyrosine-phosphatase)
- lin-49 (Protein lin-49)
- mig-14 (Protein wntless homolog)
- daf-4 (Cell surface receptor daf-4;Serine/threonine-protein kinase receptor;receptor protein serine/threonine kinase)
- egl-20 (Protein Wnt)
- mig-15 (Serine/threonine-protein kinase mig-15)
- cogc-1 (Conserved oligomeric Golgi complex subunit 1)
- lin-31 (Protein lin-31)
- pal-1 (Homeobox protein pal-1)
- mab-31 (Male abnormal protein mab-31)
- nob-1 (Homeobox protein nob-1)
- cye-1 (G1/S-specific cyclin-E)
- pop-1 (Protein pop-1)
